Organism: Danio rerio
Source: Alliance of Genome Resources curated wild-type expression
Aspect: zebrafish anatomy

Genes expressed here (7):
- csf3a (colony stimulating factor 3 (granulocyte) a): (Hatching:Long-pec, RNA in situ) PMID:19139076
- mmp13a.1 (matrix metallopeptidase 13a, tandem duplicate 1): (Pharyngula:Prim-5, RNA in situ) PMID:21901140
- csf1ra (colony stimulating factor 1 receptor, a): (Pharyngula:Prim-5, RNA in situ) PMID:21901140; (Hatching:Long-pec, RNA in situ) PMID:31123027
- csf3r (colony stimulating factor 3 receptor): (Hatching:Long-pec, RNA in situ) PMID:19139076
- mpx (myeloid-specific peroxidase): (Pharyngula:Prim-25, RNA in situ) PMID:21726513
- pycard (PYD and CARD domain containing): (Adult, RT-PCR) PMID:39916610
- lcp1 (lymphocyte cytosolic protein 1 (L-plastin)): (Larval:Protruding-mouth, RNA in situ) PMID:26150473; (Larval:Day 5, RNA in situ) PMID:35795682; 11 more

Structure: monocyte
Myeloid mononuclear recirculating leukocyte that can act as a precursor of tissue macrophages, osteoclasts and some populations of tissue dendritic cells.
Identifier: ZFA:0009265
Synonyms: monocytes
Parent terms: is a mononuclear phagocyte; is a professional antigen presenting cell
